Organism: Gallus gallus
Source: Gene Ontology annotations
Aspect: biological process
Evidence codes: IBA biological aspect of ancestor; IEA electronic annotation

Genes annotated directly (1):
- INPP5K (inositol polyphosphate-5-phosphatase K): involved in, IEA

Genes annotated directly: involved in, IBA (5):
- GINS4 (GINS complex subunit 4 (Sld5 homolog))
- PPP1R3D (protein phosphatase 1 regulatory subunit 3D)
- A0A8V0Y9D4
- LOC121111712 (protein phosphatase 1 regulatory subunit 3E-like)
- PPP1R3A (protein phosphatase 1 regulatory subunit 3A)

Further genes annotated to more specific terms (11):
DYRK2 LOC101750560 PPP1CA INSR LOC107051846 GCK ENPP1 PTH PASK A0A8V0YJ50 IGF1

GO term: regulation of glycogen biosynthetic process
Any process that modulates the frequency, rate or extent of the chemical reactions and pathways resulting in the formation of glycogen.
Identifier: GO:0005979
Synonyms: regulation of glycogen anabolism; regulation of glycogen biosynthesis; regulation of glycogen formation; regulation of glycogen synthesis
Parent terms: is a regulation of glucan biosynthetic process; is a regulation of glycogen metabolic process
Regulates: regulates glycogen biosynthetic process
Child terms with annotated genes: negative regulation of glycogen biosynthetic process (3); positive regulation of glycogen biosynthetic process (9)
